Organism: Mus musculus
Source: Mouse Genome Informatics, Mammalian Phenotype annotations of single-gene genotypes

Genes whose perturbation gives this phenotype (10):
- Aktip (AKT interacting protein): Fts/Fts PMID:12413903
- Dh (dominant hemimelia): Dh/Dh PMID:14444358
- Gas1 (growth arrest specific 1): Gas1<tm2Fan>/Gas1<tm2Fan> PMID:17504941
- Hdlk: Hdlk/Hdlk<+>
- Hoxa13 (homeobox A13): Hoxa13<Hd>/Hoxa13<+> PMID:5519671
- Nabp2 (nucleic acid binding protein 2): Nabp2<tm1.2Nfel>/Nabp2<tm1.2Nfel> PMID:22940690; Nabp2<tm1.2Kkha>/Nabp2<tm1.2Kkha> PMID:23408915
- Ncoa6 (nuclear receptor coactivator 6): Ncoa6<tm1Hhs>/Ncoa6<tm1Hhs> PMID:15143190
- Pitx1 (paired-like homeodomain transcription factor 1): Pitx1<tm1Jdr>/Pitx1<tm1Jdr> PMID:12441290
- Rspo2 (R-spondin 2): Rspo2<tm1Suda>/Rspo2<tm1Suda> PMID:19233133
- Zbtb16 (zinc finger and BTB domain containing 16): Zbtb16<tm1Ppp>/Zbtb16<tm1Ppp> PMID:10835630

Phenotype: hindlimb oligodactyly
congenital condition in which some digits or parts of digits are missing from the autopods of the hindlimbs
Identifier: MP:0014281
Parent terms: is a oligodactyly
Child terms with annotated genes: absent hallux (1)
